# Cervical squamous cell carcinoma

Organism: Homo sapiens
Source: miEAA, MNDR precursor

microRNAs (6):
- hsa-mir-214
- hsa-mir-205
- hsa-mir-148a
- hsa-mir-106a
- hsa-mir-375
- hsa-mir-29a
